Organism: Xenopus laevis
Source: Alliance of Genome Resources disease annotations
Evidence codes: IEA electronic annotation

Associated genes (29):
- sncg.S (synuclein gamma S homeolog): marker via orthology, IEA based on SNCG (Hsa)
- grin1.S (glutamate ionotropic receptor NMDA type subunit 1 S homeolog): marker via orthology, IEA based on GRIN1 (Hsa)
- atp5f1a.S (ATP synthase F1 subunit alpha S homeolog): marker via orthology, IEA based on ATP5F1A (Hsa)
- hspa1a.S (heat shock protein family A (Hsp70) member 1A S homeolog): implicated via orthology, IEA based on HSPA1A (Hsa)
- il1b.L (interleukin 1 beta L homeolog): marker via orthology, IEA based on IL1B (Hsa)
- il1b.S (interleukin 1 beta S homeolog): marker via orthology, IEA based on IL1B (Hsa)
- atp5f1a.L (ATP synthase F1 subunit alpha L homeolog): marker via orthology, IEA based on ATP5F1A (Hsa)
- srebf2.L (sterol regulatory element binding transcription factor 2 L homeolog): implicated via orthology, IEA based on SREBF2 (Hsa)
- sncg.L (synuclein gamma L homeolog): marker via orthology, IEA based on SNCG (Hsa)
- grin1.L (glutamate ionotropic receptor NMDA type subunit 1 L homeolog): marker via orthology, IEA based on GRIN1 (Hsa)
- igf1r.L (insulin like growth factor 1 receptor L homeolog): implicated via orthology, IEA based on IGF1R (Hsa)
- igf1r.S (insulin like growth factor 1 receptor S homeolog): implicated via orthology, IEA based on IGF1R (Hsa)
- grin2a.S (glutamate receptor, ionotropic, N-methyl D-aspartate 2A S homeolog): marker via orthology, IEA based on GRIN2A (Hsa)
- hspa1a.L (heat shock protein family A (Hsp70) member 1A L homeolog): implicated via orthology, IEA based on HSPA1A (Hsa)
- gclm.L (glutamate-cysteine ligase, modifier subunit L homeolog): implicated via orthology, IEA based on GCLM (Hsa)
- nefl.S (neurofilament light chain S homeolog): marker via orthology, IEA based on NEFL (Hsa)
- pon2.L (paraoxonase 2 L homeolog): implicated via orthology, IEA based on PON2 (Hsa)
- nefl.L (neurofilament light chain L homeolog): marker via orthology, IEA based on NEFL (Hsa)
- snca.L (synuclein alpha L homeolog): marker via orthology, IEA based on SNCA (Hsa)
- igf1.S (insulin like growth factor 1 S homeolog): marker via orthology, IEA based on IGF1 (Hsa)
- rpgrip1l.L (RPGRIP1-like L homeolog): implicated via orthology, IEA based on RPGRIP1L (Hsa)
- igf1.L (insulin like growth factor 1 L homeolog): marker via orthology, IEA based on IGF1 (Hsa)
- tnf.S (tumor necrosis factor S homeolog): implicated via orthology, IEA based on TNF (Hsa)
- pon2.S (paraoxonase 2 S homeolog): implicated via orthology, IEA based on PON2 (Hsa)
- grin2a.L (glutamate receptor, ionotropic, N-methyl D-aspartate 2A L homeolog): marker via orthology, IEA based on GRIN2A (Hsa)
- srebf2.S (sterol regulatory element binding transcription factor 2 S homeolog): implicated via orthology, IEA based on SREBF2 (Hsa)
- snca.S (synuclein alpha S homeolog): marker via orthology, IEA based on SNCA (Hsa)
- tnf.L (tumor necrosis factor L homeolog): implicated via orthology, IEA based on TNF (Hsa)
- grin2b.L (glutamate receptor, ionotropic, N-methyl D-aspartate 2B L homeolog): marker via orthology, IEA based on GRIN2B (Hsa)

Further genes annotated to more specific terms (4):
- htra1.S (htra serine peptidase 1 S homeolog)
- htra1.L (htra serine peptidase 1 L homeolog)
- notch3.S (notch 3 S homeolog)
- notch3.L (notch 3 L homeolog)

Disease: vascular dementia
A dementia that involves impairments in cognitive function caused by problems in blood vessels that feed the brain.
Identifier: DOID:8725
Synonyms: acute onset vascular dementia; Arteriosclerotic Dementia; arteriosclerotic dementias; Binswanger's Disease; Binswanger's Encephalopathy; Binswanger Disease
Parent terms: is a dementia; is a intracranial arteriosclerosis; is a cerebrovascular disease; is a Leukoencephalopathies
Child terms with annotated genes: CADASIL (4)
